Phenotype: resistance to chemicals: decreased (CTBT | cycloheximide)
Species: Saccharomyces cerevisiae S288C
Database: Saccharomyces Genome Database phenotype annotations
Parent terms: is a resistance to chemicals: decreased

Genes whose perturbation gives this phenotype (2):
- PDR3 (drug-responsive transcription factor PDR3): null, classical genetics PMID:17204400
- YAP1 (DNA-binding transcription factor YAP1): null, classical genetics PMID:17204400
